# 1-phosphatidylinositol-5-kinase activity

Organism: Gallus gallus
Source: Gene Ontology annotations
Aspect: molecular function
Evidence codes: IBA biological aspect of ancestor; IEA electronic annotation

Catalysis of the reaction: a 1-phosphatidyl-1D-myo-inositol + ATP = a 1-phosphatidyl-1D-myo-inositol 5-phosphate + ADP + H+.

Genes annotated directly (1):
- PIKFYVE (phosphoinositide kinase, FYVE-type zinc finger containing): enables, IBA; IEA

Identifier: GO:0052810
Synonyms: 1-phosphatidylinositol 5-kinase activity
Parent terms: is a phosphatidylinositol kinase activity
